Set: protein methylation (GO:0006479)
Species: Drosophila melanogaster
Database: FlyEnrichr library GO Biological Process 2018
Set type: genes annotated to a Gene Ontology biological process

Genes (28):
- CG11475 (uncharacterized protein)
- esc (extra sexcombs)
- gpp (grappa)
- Art7 (Arginine methyltransferase 7)
- Su(var)3-9 (Suppressor of variegation 3-9)
- Ntmt (N-terminal methyltransferase)
- Art9 (Arginine methyltransferase 9)
- Art3 (Arginine methyltransferase 3)
- Su(z)12 (Su(z)12)
- E(z) (Enhancer of zeste)
- ash1 (absent, small, or homeotic discs 1)
- CG4161 (uncharacterized protein)
- Art1 (Arginine methyltransferase 1)
- CG3793 (uncharacterized protein)
- Caf1-55 (Chromatin assembly factor 1, p55 subunit)
- Set2 (SET domain containing 2)
- Ptip (PAX transcription activation domain interacting protein)
- Set8 (SET domain containing 8)
- Art2 (Arginine methyltransferase 2)
- CG2921 (uncharacterized protein)
- Art4 (Arginine methyltransferase 4)
- Trmt112 (tRNA methyltransferase subunit 11-2)
- trr (trithorax-related)
- csul (capsuleen)
- trx (trithorax)
- Hmt4-20 (Histone methyltransferase 4-20)
- Art6 (Arginine methyltransferase 6)
- CG4565 (uncharacterized protein)
